microRNA set: 5-hydroxy-L-tryptophan decarboxylase activity (GO:0036467)
Species: Homo sapiens
Database: miEAA, GO Annotations indirect mature

microRNAs (1):
hsa-miR-145-5p
